Phenotype: lethal - all die during P-stage
Species: Drosophila melanogaster
Database: FlyBase phenotype annotations (phenotypic class, or the anatomical structure affected)
Description: A phenotype of a population that is the death of all animals in that population during the P-stage.
Identifier: FBcv:0002005
Parent terms: is a lethal - all die before end of P-stage; is a majority die during P-stage
Child terms with annotated genes: lethal - all die during pharate adult stage (5); lethal - all die during pupal stage (26); lethal - all die during prepupal stage (1)
Aspect: phenotypic class

Genes whose perturbation gives this phenotype (35):
- ACOX1 (acyl-CoA oxidase 1): Acox1<ywg> PMID:32169171
- AMPKalpha (AMP-activated protein kinase alpha subunit): AMPKα<1> (recessive) PMID:26195823; AMPKα<3> (recessive) PMID:26195823
- Asciz (ASCIZ zinc finger protein): Asciz<EP3709> PMID:27861562
- ash1 (absent, small, or homeotic discs 1): ash1<7F> PMID:31540973
- aurA (aurora A): aurA<ST> PMID:23685146
- CG11504 (uncharacterized protein): Vostok<Δ> PMID:40499548
- CG30022 (uncharacterized protein): CG30022<CR70148-KO-kG4> PMID:38416643
- CG7236 (uncharacterized protein): Cdkl<CR70087-TG4.2> PMID:40088891
- Cp190 (Centrosomal protein 190kD): Cp190<1> (recessive) PMID:14996941; Cp190<2> (recessive) PMID:14996941
- Dbct (Dihydrolipoamide branched chain transacylase E2): Dbct<CR70199-TG4.0> PMID:38416643
- DCAF12 (DDB1 and CUL4 associated factor 12): DCAF12<Δ1> PMID:26972874
- Dhc64C (Dynein heavy chain 64C): Dhc64C<H3808P> PMID:38949648
- dom (domino): dom<k08108> PMID:27578180; dom<9> PMID:27578180
- Flacc (Fl(2)d-associated complex component): Flacc<C> (male) PMID:29555755
- for (foraging): for<0> PMID:33944658
- hep (hemipterous): hep<G0107> PMID:19064708
- Med (Medea): Med<DX164> (recessive)
- Miga (Mitoguardin): Miga<XKYF025> PMID:26711011
- moi (modigliani): moi<L47Q> PMID:27835648
- mt:CoI (mitochondrial Cytochrome c oxidase subunit I): mt:CoI<T300I> (heat sensitive) PMID:24614072
- Nup358 (Nucleoporin 358kD): Nup358<A> PMID:34965423
- Paip1 (Poly(A) binding protein interacting protein 1): Paip1<1> (semidominant) PMID:37543696
- pcm (pacman): pcm<15> PMID:26656493
- Regnase-1 (Regnase 1): Regnase-1<KO> (recessive) PMID:31195914
- Shawn (shawn): Shawn<2> PMID:26865615; Shawn<Δ6.3> PMID:26865615; Shawn<1> PMID:26865615
- stx (stuxnet): stx<2> (recessive) PMID:27326929
- Syx4 (Syntaxin 4): Syx4<73> PMID:27223326
- Tet (Ten-Eleven Translocation (TET) family protein): Tet<null> PMID:26816380
- Tps1 (Trehalose-6-phosphate synthase 1): Tps1<k08903> PMID:27469628; Tps1<d2> PMID:27469628
- Treh (Trehalase): Treh<cs1> (recessive) PMID:27469628; Treh<c1+s3> PMID:27469628; Treh<MI05512+s2> PMID:27469628
- Trf2 (TATA box binding protein-related factor 2): Trf2<G0071> PMID:28273089
- ttv (tout-velu): ttv<00681b> PMID:17610078
- ver (verrocchio): ver<D9G> PMID:27835648
- wcy (wacky): wcy<B> PMID:26812014
- ZnT49B (Zinc transporter 49B): ZnT49B<MI11370> PMID:39158587

Further genes annotated to more specific terms (29):
- Atg1 (Autophagy-related 1)
- CG8004 (uncharacterized protein)
- pasha (partner of drosha)
- Nrd1 (Nardilysin)
- mtgo (miles to go)
- ball (ballchen)
- RanGAP (Ran GTPase activating protein)
- PolE2 (DNA polymerase epsilon subunit 2)
- sicily (severe impairment of CI with lengthened youth)
- mod(mdg4) (modifier of mdg4)
- fru (fruitless)
- Cad96Ca (Cadherin 96Ca)
- MESR4 (Misexpression suppressor of ras 4)
- ecd (ecdysoneless)
- caz (cabeza)
- Rpt1 (Regulatory particle triple-A ATPase 1)
- SMC6 (Structural maintenance of chromosomes 6)
- MED19 (Mediator complex subunit 19)
- Det (Deterin)
- ptc (patched)
- Utx (Utx histone demethylase)
- Atg17 (Autophagy-related 17)
- CIA30 (Complex I intermediate-associated protein, 30 kDa)
- Fbxl7 (F-box and leucine-rich repeat protein 7)
- Orc1 (Origin recognition complex subunit 1)
- Ptpa (Phosphotyrosyl phosphatase activator)
- Usp5 (Ubiquitin specific protease 5)
- MED15 (Mediator complex subunit 15)
- DENR (Density regulated protein)
